# increased type ii pneumocyte number

Organism: Mus musculus (genes given as human orthologs)
Source: Harmonizome dataset MPO Gene-Phenotype Associations
Set type: phenotype
Association: gene-phenotype associations from phenotyping studies of knockout mice
Measurement: association by various assays depending on phenotype

greater number of the granular and roughly cuboidal cells typically found at the alveolar-septal junction that modulate the fluid surrounding the alveolar epithelium by secreting and recycling surfactants, and also contribute to tissue repair and can differentiate after injury into a type I pneumocyte; type II cells cover a much smaller surface area than type I cells (less than 5 percent), but are much more numerous and contain lamellar bodies on the apical surface where surfactant is stored (Mammalian Phenotype Ontology, MP_0010810)

Genes (12):
ADGRF5 BMPER CEBPA ERRFI1 FSTL1 GLI2 HOXA5 IGF1 LIPA NR3C1 SFTPC SFTPD

Link: http://www.informatics.jax.org/searches/Phat.cgi?id=MP:0010810
